Cajal body organization
Xenopus laevis, Gene Ontology annotations

A process that is carried out at the cellular level which results in the assembly, arrangement of constituent parts, or disassembly of Cajal bodies, nuclear bodies that appear ultrastructurally as a tangle of coiled, electron-dense threads roughly 0.5 micrometers in diameter and are enriched in ribonucleoproteins, and certain general RNA polymerase II transcription factors.

Identifier: GO:0030576
Synonyms: Cajal body organisation
Parent terms: is a nuclear body organization
Aspect: biological process
Evidence codes: IEA electronic annotation

Genes annotated directly (1):
- uspl1.S (ubiquitin specific peptidase like 1 S homeolog): acts upstream of or within, IEA
